# positive regulation of diacylglycerol kinase activity (GO:1905689)

Organism: Homo sapiens
Source: miEAA, GO Annotations indirect mature

microRNAs (23):
hsa-miR-520h hsa-miR-8063 hsa-miR-548s hsa-miR-6886-3p hsa-miR-6503-5p hsa-miR-548q hsa-miR-3157-3p hsa-miR-4527 hsa-miR-4772-3p hsa-miR-4796-3p hsa-miR-4793-5p hsa-miR-3926 hsa-miR-874-3p hsa-miR-4312 hsa-miR-1915-5p hsa-miR-2276-3p hsa-miR-6741-5p hsa-miR-518a-5p hsa-miR-520g-3p hsa-miR-938 hsa-miR-34c-5p hsa-miR-527 hsa-miR-3677-5p
